Phenotype: Abnormal LDL cholesterol concentration
Species: Homo sapiens
Database: Human Phenotype Ontology gene annotations
Description: Any deviation from the normal concentration of low-density lipoprotein cholesterol in the blood circulation.
Identifier: HP:0031886
Synonyms: Abnormal LDL-C concentration; Abnormal LDL-C level; Abnormal LDLc concentration
Parent terms: is a Abnormal circulating lipoprotein cholesterol concentration
Child terms with annotated genes: Elevated circulating LDL-C concentration (33); Decreased circulating LDL-C concentration (13)

Genes with this phenotype in their diseases (1):
- PCSK9 (proprotein convertase subtilisin/kexin type 9): hypercholesterolemia, autosomal dominant, 3 (OMIM:603776)

Further genes annotated to more specific terms (43):
- ABCA2 (ATP binding cassette subfamily A member 2)
- ABCG5 (ATP binding cassette subfamily G member 5)
- ABCG8 (ATP binding cassette subfamily G member 8)
- ALB (albumin)
- ALG6 (ALG6 alpha-1,3-glucosyltransferase)
- ANGPTL3 (angiopoietin like 3)
- APOA2 (apolipoprotein A2)
- APOA5 (apolipoprotein A5)
- APOB (apolipoprotein B)
- APOC3 (apolipoprotein C3)
- APOE (apolipoprotein E)
- B4GALT1 (beta-1,4-galactosyltransferase 1)
- CELA2A (chymotrypsin like elastase 2A)
- CEP19 (centrosomal protein 19)
- CYP7A1 (cytochrome P450 family 7 subfamily A member 1)
- DYRK1B (dual specificity tyrosine phosphorylation regulated kinase 1B)
- EMD (emerin)
- EPHX2 (epoxide hydrolase 2)
- FDFT1 (farnesyl-diphosphate farnesyltransferase 1)
- FHL1 (four and a half LIM domains 1)
- GHR (growth hormone receptor)
- GPIHBP1 (glycosylphosphatidylinositol anchored high density lipoprotein binding protein 1)
- LCAT (lecithin-cholesterol acyltransferase)
- LDLR (low density lipoprotein receptor)
- LDLRAP1 (low density lipoprotein receptor adaptor protein 1)
- LIPA (lipase A, lysosomal acid type)
- LMNA (lamin A/C)
- LPL (lipoprotein lipase)
- LRP6 (LDL receptor related protein 6)
- MSMO1 (methylsterol monooxygenase 1)
- MTTP (microsomal triglyceride transfer protein)
- NGLY1 (N-glycanase 1)
- PPP1R17 (protein phosphatase 1 regulatory subunit 17)
- SAR1B (secretion associated Ras related GTPase 1B)
- SLC25A13 (solute carrier family 25 member 13)
- SLC7A7 (solute carrier family 7 member 7)
- SMPD1 (sphingomyelin phosphodiesterase 1)
- SYNE1 (spectrin repeat containing nuclear envelope protein 1)
- SYNE2 (spectrin repeat containing nuclear envelope protein 2)
- TMEM43 (transmembrane protein 43)
- TTPA (alpha tocopherol transfer protein)
- VMA12 (vacuolar ATPase assembly factor VMA12)
- VMA22 (vacuolar ATPase assembly factor VMA22)
